negative regulation of calcium ion import into sarcoplasmic reticulum
Sus scrofa, Gene Ontology annotations

Any process that stops, prevents or reduces the frequency, rate or extent of calcium ion import into sarcoplasmic reticulum.

Identifier: GO:1902081
Synonyms: down regulation of calcium ion import into sarcoplasmic reticulum; down-regulation of calcium ion import into sarcoplasmic reticulum; downregulation of calcium ion import into sarcoplasmic reticulum
Parent terms: is a negative regulation of intracellular transport; is a negative regulation of calcium ion transport; is a regulation of calcium ion import into sarcoplasmic reticulum
Regulates: negatively regulates calcium ion import into sarcoplasmic reticulum
Aspect: biological process
Evidence codes: IBA biological aspect of ancestor; IEA electronic annotation; ISS sequence or structural similarity

Genes annotated directly (1):
- PLN (phospholamban): involved in, ISS; IBA; IEA
